Citrifermentans bemidjiense Bem: curated Gene Ontology annotations
Source: UniProt-GOA
Evidence codes: IDA direct assay; ISS sequence or structural similarity

glycerol metabolic process (biological process, GO:0006071)
- glpK (Glycerol kinase): involved in, ISS

peptide metabolic process (biological process, GO:0006518)
- Gbem_2417 (Hydrophobic dipeptide epimerase): involved in, IDA PMID:22392983

glycerol kinase activity (molecular function, GO:0004370)
- glpK: enables, ISS

magnesium ion binding (molecular function, GO:0000287)
- Gbem_2417: enables, IDA PMID:22392983

racemase and epimerase activity (molecular function, GO:0016854)
- Gbem_2417: enables, IDA PMID:22392983
